Organism: Homo sapiens
Source: DisGeNET, curated associations
Class: Disease or Syndrome

Associated genes (5):
- COL4A3 (collagen type IV alpha 3 chain): score 0.60; CTD, GENOMICS_ENGLAND; 2 papers
- COL4A5 (collagen type IV alpha 5 chain): score 0.60; GENOMICS_ENGLAND; 1 papers
- COL4A4 (collagen type IV alpha 4 chain): score 0.40; GENOMICS_ENGLAND; 1 papers
- MYH9 (myosin heavy chain 9): score 0.31; CTD; 1 papers
- NPHS2 (NPHS2 stomatin family member, podocin): score 0.30; GENOMICS_ENGLAND; 1 papers

Disease: Alport Syndrome, X-Linked
UMLS: C1567742
